Organism: Danio rerio
Source: FishEnrichr library GO Biological Process 2018
Set type: genes annotated to a Gene Ontology biological process

Genes (23):
- axin1 (axin 1)
- map2k1 (mitogen-activated protein kinase kinase 1)
- map2k2a (mitogen-activated protein kinase kinase 2a)
- map2k2b (mitogen-activated protein kinase kinase 2b)
- map2k4a (mitogen-activated protein kinase kinase 4a)
- map2k4b (mitogen-activated protein kinase kinase 4b)
- map2k5 (mitogen-activated protein kinase kinase 5)
- map2k6 (mitogen-activated protein kinase kinase 6)
- map2k7 (mitogen-activated protein kinase kinase 7)
- map3k10 (mitogen-activated protein kinase kinase kinase 10)
- map3k12 (mitogen-activated protein kinase kinase kinase 12)
- map3k21 (mitogen-activated protein kinase kinase kinase 21)
- map3k9 (mitogen-activated protein kinase kinase kinase 9)
- mapk8ip3 (mitogen-activated protein kinase 8 interacting protein 3)
- paqr7b (progestin and adipoQ receptor family member VII, b)
- prok1 (prokineticin 1)
- prok2 (prokineticin 2)
- ripk1l (receptor (TNFRSF)-interacting serine-threonine kinase 1, like)
- ripk2 (receptor-interacting serine-threonine kinase 2)
- si:ch211-45c16
- si:dkey-17m8
- spag9a (sperm associated antigen 9a)
- tgfa (transforming growth factor, alpha)

Gene set: activation of MAPK activity (GO:0000187)
